# Pituitary cancer

Organism: Homo sapiens
Source: Enrichr library Rare Diseases GeneRIF ARCHS4 Predictions
Set type: genes associated with a disease
Resource: https://www.ncbi.nlm.nih.gov/gene/about-generif

Genes (200):
MYH9, PTBP1, AKT1S1, SEPTIN9, CERS2, GTF3C1, INPPL1, CCAR2, SZRD1, PLEKHM2, P4HB, REXO1, FOSL2, CHPF2, NDST1, FLII, TMEM63B, AKT1, EIF4G1, PRPF19, TPM4, PNPLA6, LASP1, ACTN1, ISY1-RAB43,
PLXNB2, CARM1, CLTC, DVL3, PIEZO1, ABL1, SLC39A7, DHX38, IRAK1, GBF1, TFE3, MAPKAPK2, CALR, PRRC2A, TRAF7, PLCB3, IL13RA1, MYO1C, PTPN23, GAA, BAG6, LMNA, SCAF1, CORO1B, TM9SF3,
CLPTM1, SH3BP5L, ACIN1, NOP9, WDR1, HNRNPUL1, CHMP4B, KHSRP, MYO9B, ATXN2L, RAB5C, TLN1, LRRC59, MARK2, NUCB1, STRN4, SDF4, DLST, SURF4, LRP10, ANXA11, NPLOC4, ANO6, LRP5, PCNX3,
ARHGEF11, GPR107, SBNO2, EIF3B, TRAPPC10, NECTIN2, OGFR, IGF2R, TRIM25, MYOF, RAB35, SENP3, MOGS, GNB2, TNIP1, ADAM15, CNOT12, TATDN2, LAMP1, ZDHHC7, ZC3H7B, SART1, NCOR2, PHRF1, CDC42BPB,
AP3D1, SMARCD2, ANAPC2, UBE2Z, CMTR1, PPP6R1, PACSIN2, PKM, ABCC1, INF2, APH1A, SP1, NELFB, ABCD1, SEC24C, SUPT6H, ERGIC1, GNS, ARHGEF2, KDM5C, KLF16, CTNNA1, MGAT4B, NIBAN2, UPF1,
TBC1D9B, SMG5, TGOLN2, KHNYN, TMEM127, NACC1, ATP13A3, RRBP1, SLC4A2, TMBIM1, NOTCH2, PRPF8, HUWE1, U2AF2, UBE3C, SEC61A1, FURIN, HNRNPL, TRIP12, CENPB, CNOT3, ERF, ANKRD52, NUMA1, ATXN7L3,
CAPNS1, MAFK, INTS1, ECE1, RAD23B, MGAT1, FBRS, RPS6KA4, ESYT2, DNM2, CAPN2, GAK, TAOK2, ZNF865, SRCAP, GANAB, FLNA, ZDHHC5, SLC12A4, PICALM, ZFP91, NOMO1, ACTN4, ELF4, CLUH,
XAB2, LAMC1, HDLBP, CAPN1, GRINA, GCN1, TPD52L2, PRKCSH, FAM120A, GATAD2A, MINK1, TRIP10, BCL9L, CANT1, NFE2L1, BLTP2, COPG1, NAGLU, SEC16A, PXN, RAB1B, ITPR3, FLNB, HDGF, DAG1
